Relations of Homo sapiens PRAMEF25 in curated interaction databases, through Pathway Commons

PRAMEF25 interacts with ZRANB1 (BioGRID) [PMID 35944360].